Organism: Homo sapiens
Source: Enrichr library DepMap WG CRISPR Screens Broad CellLines 2019
Set type: genes whose CRISPR knockout reduces the fitness of a cancer cell line
Resource: https://depmap.org/

Genes (267):
ABHD17A, ABT1, ACACA, ACD, ACLY, ACTR3, ACTR5, ADAR, ADAT3, AIFM3, ANKRD11, ARID3A, ARMC5, ATMIN, ATP5MC1, ATP6V0D1, ATXN10, BCCIP, BOLA2, BRAT1, BRD2, BTAF1, BTF3, C17orf58, C22orf46P,
C3orf38, C6orf15, CALCB, CAMLG, CAND1, CASC3, CCDC137, CCDC144A, CCP110, CCR2, CD2BP2, CDC25B, CHCHD5, CHLSN, CHTF18, CIAO2A, CIRSR, CKS1B, CLCC1, CLPS, COG6, CPNE5, CRAMP1, CTBP2, CTC1,
CTDNEP1, CTU1, CWC25, CYFIP1, DCAF4, DDRGK1, DDTL, DDX17, DDX39B, DIDO1, DNAJA1, DNAJB6, DPPA2, DSCC1, DTD2, DYRK1A, E2F3, EAF1, EAPP, ELOVL1, EPC2, EXOC2, FANCM, FLCN, FOXK1,
FRG1, FSAF1, GABPB1, GET4, GGT1, GLRX3, GPR61, GTF2H2, GTF3C3, H1-4, H2AC7, H2BC10, H2BC15, H2BC18, H2BC21, H2BC3, H3C1, H3C11, H4C12, H4C3, HAUS2, HERC2, HIPK1, HNRNPA1, HNRNPF,
HSPA13, INO80B, INS, INTS12, ITPKA, JTB, KCTD10, KIF20A, KIF20B, KLF16, KLF7, KNTC1, KPNA2, KPNA6, KRAS, KRT17, KRTAP10-1, KRTAP10-9, KRTAP21-1, KRTAP4-7, LAMTOR1, LEMD2, LIN54, LINC02875, LLPH,
LSM10, LTB4R2, MAEA, MAPK14, MAPKAP1, MCM10, MCRS1, MED31, MEMO1, MEX3A, MGAT1, MINDY1, MINDY2, MOK, MPHOSPH6, MRPL22, MRPL44, MRPL51, MXRA7, NAA30, NCOA4, NEMF, NFATC2IP, NGDN, NPM3,
NSD1, NSRP1, NSUN4, NUP37, NUP50, OPA1, OR4N2, OXSM, PALB2, PDCL, PDCL3, PEX1, PFDN4, PIGH, PNISR, POLE3, POLE4, POLG, POLQ, PPIAL4G, PPP1CC, PPP1R14B, PRAMEF5, PRKAR1A, PRODH,
PSMF1, PTMA, PTTG1, RAB18, RAC3, RAD1, RAD54L2, RANBP3, RBM12, RBM4, RBX1, RFC1, RFFL, RGPD2, RHEB, RIF1, RNASEH2A, RPL13A, RPL22L1, RPL35A, RSAD1, SCRT1, SDF2L1, SET, SGPP1,
SLBP, SLC39A10, SLC4A5, SLX1A, SLX9, SMCHD1, SMG8, SNRPA, SNRPB2, SPTSSA, SRD5A3, SSB, STN1, STRA13, SUPT3H, SURF4, SYT15, SYVN1, TAF1A, TBC1D28, TBL1XR1, TEAD3, TEFM, TMCO6, TMED10,
TMEM82, TNPO1, TP53I3, TRIM49C, TRMT10C, TRMT6, TRMT61A, TTC14, TUBD1, TULP1, TVP23C, TWF1, UBALD1, UBE2G2, UBE2J2, UBE3D, UPF3A, USP1, USP18, USP19, UTP6, VPS16, VPS37C, VPS39, VPS52,
VPS54, VPS72, WDR48, WDR59, WDR83, WWTR1, XRCC1, XYLT2, YPEL1, YPEL3, ZNF133, ZNF335, ZNF511, ZNF74, ZNFX1, ZNHIT1, ZSWIM7

Gene set: KALS-1
